Organism: Homo sapiens
Source: Enrichr library Jensen COMPARTMENTS
Set type: proteins located in a subcellular compartment
Resource: http://compartments.jensenlab.org/

Genes (90):
- AGBL2 (AGBL carboxypeptidase 2)
- AGBL4 (AGBL carboxypeptidase 4)
- AHI1 (Abelson helper integration site 1)
- AKT1 (AKT serine/threonine kinase 1)
- ARHGAP35 (Rho GTPase activating protein 35)
- B9D1 (B9 domain containing 1)
- B9D2 (B9 domain containing 2)
- BBOF1 (basal body orientation factor 1)
- BBS1 (Bardet-Biedl syndrome 1)
- BBS2 (Bardet-Biedl syndrome 2)
- BBS4 (Bardet-Biedl syndrome 4)
- BBS5 (Bardet-Biedl syndrome 5)
- BBS7 (Bardet-Biedl syndrome 7)
- C2CD3 (C2 domain containing 3 centriole elongation regulator)
- CCSAP (centriole, cilia and spindle associated protein)
- CENPF (centromere protein F)
- CEP19 (centrosomal protein 19)
- CEP20 (centrosomal protein 20)
- CEP290 (centrosomal protein 290)
- CEP41 (centrosomal protein 41)
- CETN2 (centrin 2)
- CFAP126 (cilia and flagella associated protein 126)
- CFAP20 (cilia and flagella associated protein 20)
- CFAP410 (cilia and flagella associated protein 410)
- CILK1 (ciliogenesis associated kinase 1)
- CIMAP3 (ciliary microtubule associated protein 3)
- CPAP (centrosome assembly and centriole elongation protein)
- CPLANE2 (ciliogenesis and planar polarity effector complex subunit 2)
- CYLD (CYLD lysine 63 deubiquitinase)
- DAAM1 (dishevelled associated activator of morphogenesis 1)
- DISC1 (DISC1 scaffold protein)
- DRC4 (dynein regulatory complex subunit 4)
- DYNC2I2 (dynein 2 intermediate chain 2)
- DYNC2LI1 (dynein cytoplasmic 2 light intermediate chain 1)
- DZIP1 (DAZ interacting zinc finger protein 1)
- DZIP1L (DAZ interacting zinc finger protein 1 like)
- EVC (EvC ciliary complex subunit 1)
- EZR (ezrin)
- FAM161A (FAM161 centrosomal protein A)
- IFT122 (intraflagellar transport 122)
- IFT140 (intraflagellar transport 140)
- IFT172 (intraflagellar transport 172)
- IFT20 (intraflagellar transport 20)
- IFT54 (intraflagellar transport 54)
- IFT56 (intraflagellar transport 56)
- IFT81 (intraflagellar transport 81)
- IFT88 (intraflagellar transport 88)
- INTU (inturned planar cell polarity protein)
- JADE1 (jade family PHD finger 1)
- KIAA0586 (KIAA0586)
- KIF17 (kinesin family member 17)
- KIFAP3 (kinesin associated protein 3)
- KNCN (kinocilin)
- MARK4 (microtubule affinity regulating kinase 4)
- MKKS (MKKS centrosomal shuttling protein)
- MKS1 (MKS transition zone complex subunit 1)
- NEDD1 (NEDD1 gamma-tubulin ring complex targeting factor)
- ODAD3 (outer dynein arm docking complex subunit 3)
- ODF2 (outer dense fiber of sperm tails 2)
- OFD1 (OFD1 centriole and centriolar satellite protein)
- PCM1 (pericentriolar material 1)
- PKD2 (polycystin 2, transient receptor potential cation channel)
- PKHD1 (PKHD1 ciliary IPT domain containing fibrocystin/polyductin)
- POC1A (POC1 centriolar protein A)
- POC1B (POC1 centriolar protein B)
- PTPN23 (protein tyrosine phosphatase non-receptor type 23)
- RAB28 (RAB28, member RAS oncogene family)
- RAB3IP (RAB3A interacting protein)
- RAB8A (RAB8A, member RAS oncogene family)
- RP2 (RP2 activator of ARL3 GTPase)
- RPGR (retinitis pigmentosa GTPase regulator)
- RPGRIP1L (RPGRIP1 like)
- RTTN (rotatin)
- SAXO1 (stabilizer of axonemal microtubules 1)
- SPATA7 (spermatogenesis associated 7)
- SSNA1 (SS nuclear autoantigen 1)
- SSX2IP (SSX family member 2 interacting protein)
- TAPT1 (transmembrane anterior posterior transformation 1)
- TBC1D30 (TBC1 domain family member 30)
- TBC1D7 (TBC1 domain family member 7)
- TOGARAM1 (TOG array regulator of axonemal microtubules 1)
- TOPORS (TOP1 binding arginine/serine rich protein, E3 ubiquitin ligase)
- TTBK2 (tau tubulin kinase 2)
- TTC8 (tetratricopeptide repeat domain 8)
- TTLL6 (tubulin tyrosine ligase like 6)
- TUBG1 (tubulin gamma 1)
- USH1G (USH1 protein network component sans)
- USH2A (usherin)
- WDR35 (WD repeat domain 35)
- WRAP73 (WD repeat containing, antisense to TP73)

Set: Ciliary basal body
